Congenital Cholesteatoma
Homo sapiens, Rat Genome Database disease ontology annotations

Identifier: DOID:9002085
Parent terms: is a cholesteatoma
Evidence codes: IEP expression pattern

Genes annotated directly (1):
- CDKN1A (cyclin dependent kinase inhibitor 1A): IEP PMID:23324739
